negative regulation of DNA recombination at telomere (GO:0048239)
Mus musculus, miEAA, GO Annotations indirect mature

microRNAs (13):
mmu-miR-1933-5p, mmu-miR-3059-5p, mmu-miR-3073a-5p, mmu-miR-466d-5p, mmu-miR-466i-5p, mmu-miR-466k, mmu-miR-466l-5p, mmu-miR-470-5p, mmu-miR-499-5p, mmu-miR-679-5p, mmu-miR-686, mmu-miR-7b-5p, mmu-miR-881-3p
